Organism: Homo sapiens
Source: Harmonizome dataset COSMIC Cell Line Gene Mutation Profiles (part 1 of 2)
Set type: cell line
Association: gene-cell line associations by mutation of gene in cell line
Measurement: gene mutation by data aggregation

Genes (5990):
UIMC1, SLCO1A2, SPATA6, IQGAP1, EIF2A, GHR, GPR55, TRIM3, TEN1, AFDN, HPR, N4BP2L2, MUSK, BAZ2A, ZNF681, GJD2, ANKH, KIAA0825, OR1J4, AGT, LIN7A, ASB18, ATP11A, DPPA4, EHHADH,
IMPDH1, PAX7, TMEM64, OR1E2, ZNF638, BLTP3B, CACNA2D2, PCDH9, WASF2, OR51B4, HDLBP, ATP5F1A, ZYG11B, GRIK2, ETS1, ATXN10, AMPD3, PRB4, NFAT5, PODXL2, DENND2B, LEMD3, NOP14, FGF19, ADSL,
STK26, STARD8, BICD1, C5, OXSR1, EBF1, MAPK9, CLIP4, CFAP46, ZNF682, PTPRS, SEC23IP, WNT6, BPTF, CCNB2, ERBB4, NADSYN1, SAT1, MASTL, KCNMB2, MANEA, INS-IGF2, IQGAP2, ZNF585A, UBA6,
SEMA3E, ARR3, BTD, GNB4, TMEM40, POLA1, SPATS1, DNAH14, NRXN3, RIPK2, CCDC144CP, AFG3L2, GAS2L2, RNF216, ZNF836, GNS, CFTR, ZSCAN18, HAUS3, ABCG8, VIRMA, CDKAL1, PCBP3, IWS1, SPHKAP,
GSPT1, MRPS2, MICU3, OLR1, ZBP1, SLC22A9, GRAMD2B, DCAF12L2, TERB1, ZHX1, PRMT3, COL19A1, RNF17, TP53, RTL9, SLC7A3, ACO2, CYRIA, USP26, ZNF677, EPB41L3, PLXNA3, DNER, HNRNPL, RNPEPL1,
SPMIP8, DYRK1A, RNF213, TAS2R42, ZCCHC2, LRRC39, TRPM1, UAP1, SEPTIN9, EYS, WFDC1, UGT2B28, GTF2E1, TMEM74, MARCHF10, LTN1, MKNK1, DTX3, FRA10AC1, CEP95, ULK1, MYLK2, XPOT, TOP3A, MAP2K2,
KCNMA1, SLC6A14, TLR6, HNRNPH2, OSR2, BTG3, ASB11, RABEPK, PDE11A, COQ3, NBEAL1, SLAIN1, SLC15A3, SCRN1, SACK1A, IPO5, LMAN1L, SLC40A1, KAT14, ZNF532, DNAAF4, CCR5, TRIM17, SECTM1, NOVA1,
KIAA0408, HEXA, KCNS2, HERC2, VCL, ANKRD26, LRRC37A3, OR51F2, USH1C, SYCP1, KRT12, DICER1, HERPUD2, PPM1F, COPS7A, SLC1A6, FRK, CD58, COPS8, WDR17, SESN3, SCAF8, GNL3L, MEPE, FNIP1,
WFDC6, PRR14L, ACO1, IGLON5, NDRG4, MAOA, SALL2, OAS3, GBP7, ZNF800, CACNA1F, HAVCR2, FRMD4A, SSX1, FZD3, ZNF605, ZNF250, CASP9, IQUB, RHOBTB2, GALNT3, IPO8, ADAMTS19, PSMD6, MAPK8IP2,
TMPRSS15, ZNF418, PTTG2, TAF9, WEE2, KIF21A, CECR2, ADGRE4P, KRT9, USP42, ZNF208, ZKSCAN2, SMAP2, EHF, INVS, OR6C74, RNASE11, PRSS53, LRRK2, HOXA11, SLC17A1, SLC13A4, BRINP3, DHX29, APOBEC3G,
GEMIN4, CLCNKA, OR6N1, RALGAPB, TRIP4, MFSD2A, OR2AE1, FBLIM1, TAOK3, LRP1B, SYCP3, FKBP15, ANO4, COL21A1, HYKK, ZNF439, UBQLN3, RPL24, OR4K5, TIPARP, HDX, CHN2, SLC39A10, HPSE2, ABCA4,
TLR4, TRPM3, DMD, TEX261, ZFP57, LRRC66, DGKI, STOML3, CCDC38, CUL9, MTX3, ADCYAP1R1, NTN4, UGT2A3, ARHGEF38, PDE4B, APOF, CCDC110, ZEB1, FBN3, LAYN, MORC4, FNDC7, CARMIL2, POP1,
HPS1, MAPK4, ZNF283, ZNF431, IL19, GOT1L1, LRCH3, CDC40, RP9, TTLL11, FYTTD1, TEX2, SF3B1, ARHGEF17, GBP4, EPRS1, NRL, CCDC14, AFM, ITGA8, GALNT8, FSCN2, RNF25, RELN, RBM39,
FGFR1, PDYN, ARL5B, HOXC9, MAGEB16, SLC35A3, RANBP6, ANKLE2, KDM8, CNST, SMC5, TRAF2, PCDHB12, F2RL2, CNIH3, SCFD2, AFP, DRC8, JAK1, AXDND1, FAM135A, TOP2A, RSPH9, GPR137B, STK17B,
HUS1, XPNPEP1, LRBA, FBXO11, PPP2R5B, INPP4B, IRX1, CSPP1, AHSA2P, ATP13A1, CCDC158, MICU2, TNP2, ZC3H12C, PARVG, SF3B3, ERCC6L, ATF3, GFER, HACL1, SYTL5, LPIN1, PASD1, STAG3, HCFC1,
KLHL15, ZNF184, MAN1C1, MYT1, SMCHD1, SLC25A31, IL10RA, KPNA4, SEC16B, ZNF527, THOC2, OTOP1, LRSAM1, IFITM10, GAMT, BLM, SZT2, MACF1, POC5, OR52N2, FAM186B, TRPC1, SPG11, ST3GAL5, KCNQ1,
PNN, MDC1, ZNF91, PACS1, SOHLH2, GTF2E2, BEND3, ZNF248, SGF29, RBL2, DOK2, ATP13A5, CD163L1, RIMBP3, CKAP5, GBE1, JPH1, TENM2, PROX1, DLX4, KRT8, DROSHA, RAB6A, MERTK, ZNF493,
LY75, OR4C46, CNTLN, MKRN3, DAAM1, CAPZB, PTPRH, TPP2, GNPTAB, WRAP53, EVC2, CCT7, NEGR1, MAP3K11, ANKRD13B, MCM9, PTAR1, PTDSS1, SLC13A3, EFCAB3, AURKAIP1, MAEL, TDRD7, SPTB, ZNF92,
MLKL, CDC25A, ARPC5, DGKA, FOXP2, IPO4, LNX2, PNRC2, OR52A1, PLCD1, SFMBT1, TRIM67, FN1, ZNF273, CHRNB1, TNNI3K, LTB4R, VPS41, PFDN4, DYNLRB2, NUP188, CD300A, RFTN1, FAM124A, MOS,
GRAMD2A, KCNRG, BPHL, COL11A2, OR4S2, GANAB, TARS3, EIF5B, IGSF10, ALKBH1, ATP7A, ARHGEF9, PREX2, IL33R, ANKS1A, KCNH5, GZF1, UBTF, PRMT1, CCDC81, OR10J5, GDF6, AKAP6, TFE3, ZFP1,
MNDA, DCAF16, CFAP65, GARNL3, PCDHA1, RIN2, MCM7, PDZD4, MCF2, NUDT10, ZSCAN20, KDM3A, APOA4, RASGEF1B, SLC18A2, TAS2R41, MDN1, MAN2A1, PDP2, FAM151A, USP25, NR1H3, NTN3, SPATA22, SLC13A5,
FBXO22, PRKAA2, CD207, CNTNAP3, PNMA8A, MRPS23, CCIN, GALNT12, CWF19L2, ENO1, RASA3, OR52W1, SCN11A, ODF2, SCUBE1, POLD3, YTHDC1, COCH, FNIP2, CHRM2, VCAM1, WNK4, CCDC70, NOTCH2, GALNS,
INSRR, IL1RAPL1, TPH2, KL, PEX16, TPO, GPLD1, ACTN3, SCN4B, ERICH6, FST, CAMLG, GALNT6, CERCAM, TSR1, IFITM1, ZNF525, GLYATL1, ACKR1, FRG2C, CD180, LRRC7, RBM20, ANLN, GPR34,
ROBO4, PCDHGA8, ATE1, DEDD, UQCC1, GUF1, NOL4, ENC1, OR12D2, CHRND, FASTKD2, HYAL4, ZNF608, DYNC1I1, PHF3, PDAP1, PAOX, QRFPR, GTPBP2, KCND3, KRT71, FOXM1, BBS9, FGF13, GPR45,
PYGB, ZNF138, ELL2, STAM2, RC3H2, IL13RA1, TMEM163, DLG2, SERPINI2, BMP2K, TSN, IRX6, PRH2, PPA2, STX6, ADGRB2, EIF4E2, JAKMIP2, GRIPAP1, SIX1, ZNF584, SLC12A6, PIK3R5, IGSF9B, BCAR3,
CORO6, PTGR2, POLR1F, DCLRE1B, ANO5, ZNF609, MEF2C, HECTD2, SLC25A41, GAPT, OR4K2, OR51H1, NPNT, PFKM, IQCB1, CTNND1, DUSP22, G3BP2, IL1R2, VPS13A, PPOX, HERC6, KCTD1, TCP11, GAS2L3,
ZNF479, IPO7, KIAA1958, OR2W1, PARD3B, CDO1, TUBGCP4, C3, TENT5A, MYO3B, ARHGAP12, CSPG4, CRNN, DNAJA4, KIF20A, ALDOB, ZPBP2, RCBTB2, PRUNE2, GC, RSPO3, MSRB3, GIMAP7, ERBIN, SESN1,
SLC5A10, DRC2, ZNF594, IFT74, ACR, NLRP2, CDH15, RBM44, DPPA3, DNAJC25, PSMD1, FSTL4, TCOF1, PAX1, BTNL2, SENP6, GJB7, HEPACAM, NMBR, KIFC1, KMT2C, WSCD2, EBNA1BP2, ZNF667, RANBP17,
NKG7, PRDM9, OR5W2, PIK3R1, TBCK, TRPC7, NRIP3, CPNE5, PPP3CB, ZNF793, REST, MARCHF7, BMS1, FGG, PRSS23, MYH15, OPRK1, FBXW7, PFKFB1, CARD8, ANKRD30B, PDS5A, NLGN2, SMG7, OSTF1,
KRT40, TMCO5A, CTNND2, ZCCHC10, ISM1, TEKTL1, CAPZA3, HSPA9, CSMD2, PROM1, ADCY7, RNF40, SLC23A2, MYO16, RC3H1, LDHA, SLC35F1, RAPGEF4, PORCN, KIF26B, PNLDC1, IRS4, SLCO5A1, TRPC4, PIGN,
STARD13, SIRPA, NHSL1, ZNF630, TBC1D12, MAP2K3, NDUFAF2, RAF1, NSD3, SLC9A9, PHYHD1, RNF133, ACE2, PFAS, ALKBH8, HAUS7, XKRX, NLRP9, UTP20, MIX23, GDPD2, SLC1A3, TTC31, ZNF805, SYDE2,
TOPORS, MYO9A, PITPNM2, SCD5, TAT, HS6ST2, PMEL, ACTR3B, SLCO4C1, RAD18, TTC38, ARAP1, KIF18B, OR5M8, SLC30A7, OTOGL, GYS2, SLF1, ZP2, KRT6A, VPS13D, OR6X1, TLR2, WDTC1, MYH3,
CACNA1A, BTBD9, KIAA0586, GNAL, PAPPA2, XPO4, PDGFRB, SMC1A, CHRM5, CLSTN2, ASIC5, PDE6C, IPCEF1, HEATR1, F2R, OPA1, MEGF10, IZUMO3, WARS1, TRIM35, BZW2, PHGDH, ZNF783, ZC3H7B, CMAS,
DMRTA1, PET100, EPB41L5, PCDHGA6, ZNF285, LRRC31, HSF2, EPB41L2, SI, FREM1, CCDC91, SCOC, CYP2A7, CEP70, GRIA2, SCN9A, RASSF1, COL12A1, LRRC19, ALPK2, GABRB1, CPA6, KCNK13, NAT2, WDR55,
SLC25A48, HNRNPCL1, BST1, IL33, SLC8A1, GK2, PRSS3, FAM9B, ALG2, FUT8, UNC5C, GTF2F2, ACOT6, PPFIBP2, A1BG, ITGA6, THADA, FHL5, TMPRSS11D, BHLHE41, ZAP70, FZD6, EPS8, CELF3, CNKSR2,
TAS2R9, IL21, OR8D2, PPP4R3B, UBXN8, PAN2, TRIM37, GPR50, HASPIN, COX6B1, TMEM202, C1S, NKX2-6, RPS3A, SHPRH, ARHGAP11A, GCG, DMKN, OXGR1, SCUBE3, NMT1, ZBTB11, SDK1, TBX10, DUSP21,
CDC45, OAF, POLK, NCOR1, FREM3, DENR, TMX3, ADAR, TRIM23, SIM1, KCNS1, OTOL1, CAMSAP1, PRKD1, F5, MORC2, ZNF155, RWDD1, N4BP2, WDR24, USP35, EEIG1, ADPGK, ADGRE2, LNP1,
KLHDC2, AHCTF1, TMEM150A, FMNL2, MAP4K5, DSCC1, PXDN, SLC25A53, MTMR2, PLRG1, AGL, NPIPB15, CCBE1, KPTN, CGN, LTBP3, CCR2, CFC1, LARP4B, OR9K2, TFAP2B, USP40, NR2E3, ORC4, FAM50A,
OR5AU1, LRRC2, ENO4, KIF2A, IGSF22, CNGA4, AMN1, GRM6, DOT1L, GLI3, ATP13A3, KDM5C, CLDN12, POFUT3, RAB3C, ZNF709, MSMB, CSF3, PLEKHA8P1, CCDC63, S1PR3, DDX10, LONRF1, COG2, HIPK2,
AQP7, KIAA1614, P4HTM, MAN1A2, YIPF4, SH3PXD2B, ST6GALNAC3, FAM174A, MEST, CNOT10, MAPRE2, TSPAN11, SYNGAP1, ARSG, CLEC1A, SNX25, NEDD4L, AIM2, CLEC4A, FAM90A1, OR5B12, MORF4L2, PRKG1, PCDHB1, TSC1,
BSN, ADAMTS12, IQCF3, OSBPL2, OR52N4, OR51T1, SYNE1, RBM43, CHRNE, XIRP1, KALRN, WWP1, CEP57L1, ZMYM4, E2F7, KAT5, ERBB2, ITGB7, ZNF571, SLCO1C1, ECD, PTGES3L-AARSD1, ADAMTS18, ZNF729, ZNF845,
SLC44A1, PPP1R13B, NLRP3, NSMAF, SLC22A3, PPCS, STARD3NL, OR2B2, NAPSA, UBR1, ZC4H2, TEX9, DNAH5, NOAZFP, NRG3, PCF11, NLRX1, CLNK, OR6C1, SEPTIN14, CDC14A, GMEB1, FAM120A, KCNN3, PSG3,
SEC24C, ACSM5, ECHDC1, ZNF334, NSMCE4A, GTF2IRD2B, MUC12, MOGAT3, ACRBP, SMARCA5, JCAD, COL24A1, PIPOX, TMEM181, GRK5, EPN3, MX1, TUBGCP2, SRPX2, TATDN3, LCT, STIM1, RPA1, HSF4, PPP6R1,
ANKDD1A, PRODH2, RIOK2, ZNF182, KLK2, UBE2QL1, TSPAN8, SH3BP4, FAM133A, MRGPRG, ARHGAP44, LRRTM4, PICALM, SPART, SLC35G5, SNRNP27, DSCAM, CEP152, EDN1, ZFP69, SLC24A4, DEF6, SDAD1, TATDN1, MAMDC2,
ZNF420, AKAP4, RBM14, HLA-DQB1, IQGAP3, P2RX6, AAAS, SUZ12, FNDC1, PIWIL2, MAP7D3, POLN, ZNF566, TRPV4, RBPJ, KATNB1, MYCBP2, ATRNL1, DEPDC1, SEPSECS, PGGT1B, ATP2B3, SPAG9, HECTD1, TTC32,
OR1A1, BRCA2, PKD2L2, SLC6A5, ADAM11, BCO1, PDE4DIP, SLC25A40, OR1J2, SMC2, ANKRD30A, ANK1, PDSS2, TFAP2C, ZNF85, MCM8, CFHR1, AFG2A, GABRG1, EI24, LTF, DRD2, KIAA1217, TMEM176B, POLE,
MAS1, ZFP30, DIPK1A, CTTNBP2, RPL5, NFXL1, GIN1, ANKRD55, PPP6C, SUPT6H, G2E3, ITM2C, KIAA0232, TRIM31, ADGRG5, PLCB1, ZNF829, RBBP9, MTIF3, TMEM154, CACNG4, ABCA12, OPTN, SLC8A2, RCE1,
ADGRV1, PPIL2, UBR3, COL11A1, HELT, AP4E1, DOCK4, BCL2L13, PARP9, NCKAP5, OAS2, CCDC144A, ALDH3A1, TMEM126A, AFF4, ATF6B, NFIX, ANGEL2, POGLUT3, LARP4, TTLL9, HMGXB3, OR1L6, DYRK4, LPL,
RBFOX1, BRD10, RAI1, TIAM2, CTAGE1, PIDD1, LHX1, HHLA2, DOCK11, ZNF623, TXNRD2, CFI, CWC22, HRH2, FTSJ1, KIAA0319L, CCDC160, PPP6R2, MYCL, EP400, WDR88, ATL2, KLHL27, BPNT1, NSG2,
HERC1, PUS1, EXPH5, KMT2A, RBAK, RANBP9, ETV5, PARP14, MAD2L1, CAMTA2, VPS18, MYO15A, RHCE, CCDC150, OR9G1, ADD2, POM121L2, ENTPD1, KIAA0753, GPAT2, PGK1, ACSL1, MYH1, C20orf204, PNMA8B,
RBL1, SLC4A9, PABPC5, PPM1L, GALNT14, IL11RA, FCER2, OVGP1, IFT172, COL6A2, CYP2J2, FAM199X, SSH2, ASB7, USPL1, DUSP13B, PRKAG1, LBP, FSCN3, TDH, SMC1B, DYNLT2, ARFGEF3, DACH2, CHSY3,
MINDY2, LUZP2, SLK, AKAP13, UNC79, IFT54, FOXI2, USP28, LPCAT1, SLC12A5, FGD6, RGS12, CLK1, LRIF1, DNAH17, LIPK, NLRP14, PIN4, RAPGEF5, MCAT, FBXW11, ZNF804A, DRP2, HAO1, NAA60,
NR3C2, ARMC2, ZNF700, DSC1, SLC25A32, TPTE, PITRM1, ANKHD1, TTC33, DCSTAMP, S100A12, ACSS1, CHFR, PWWP3B, TNRC6A, SCN5A, SLC38A9, CEP85, SLC2A2, GPATCH11, CLK3, PRDX6, ATAD3C, EPHB4, ZNF490,
TBC1D21, PCNT, RASGRP1, SH3D19, AKAP11, NSRP1, COPB2, FYB1, NAA30, DTNB, BRD4, ARHGAP9, SLC35G2, POLR1B, ATG2A, MATR3, NF2, TRAF1, CYB561D2, ARHGEF26, CD101, PHC1, CAPRIN1, SCN1A, PRTFDC1,
NOC3L, DUSP7, TIGD7, FBLN7, GGA2, PROK1, ZCCHC9, CSRP3, OR5K3, CACNA2D3, CLIP2, TMEM17, ZNF534, TMEM164, CFAP74, DDX55, GBP1, ADAD1, ARFGEF2, TIGD4, DEPDC4, ABCG1, DGKB, ZNF557, OR51S1,
MEIS3, SACM1L, DPPA5, NALCN, CAPS2, SNX13, NLRP8, PRPF19, ZNF770, SLFN12L, DCDC2, TRAPPC2B, ATG9A, ZFP90, DENND5B, RBM4B, HTR1D, HRH4, MSH6, SKAP2, DRD3, EPCAM, TXLNG, ALS2CL, ITGAV,
TAF1L, GBX1, COL9A1, ADPRH, HAPLN1, ZNF823, ABCC2, PTBP3, CASP12, ZFPM2, SYK, PPP1R18, NELL2, VANGL1, ZNF567, ZNF556, ABHD3, LEUTX, SLC7A7, PRRT4, NEXMIF, ZNF618, SEMA3C, STARD4, OR7G2,
JMJD1C, LBR, FBXO5, PANK2, ERCC5, CACNB4, MARCHF5, LRRC18, ANO2, UBN1, STON1-GTF2A1L, LIG3, WDFY2, ZBTB10, PRPS1L1, DDHD2, ZNF841, IL36B, TRIM38, SSX6P, CEACAM7, GLYATL2, HBG2, UBA2, RALA,
PSD2, MMP21, CFAP44, E2F8, BCAP29, SPATA31D1, TOP1MT, RCN1, SH3TC1, VWCE, OR13A1, PRDM7, BIN3, C8B, OTUD5, IRAK4, SAMSN1, ZNF528, ETV4, F13B, ATP8A1, A4GNT, DNAH12, CCDC180, AMPD1,
OR6S1, TTPAL, LIMA1, SENP7, ADAMTS3, USP24, SYT12, SYN3, LCK, TAAR1, RPN1, GXYLT2, ALDH7A1, OTUD3, MYOM2, MPPED2, HEG1, SLC17A3, SYTL3, DMC1, RALBP1, TSTD2, MROH2A, PCLO, NGDN,
SCLY, TACR2, ADGRL4, MPHOSPH8, ZNF652, RAB3GAP2, C1QA, OPRM1, ZNF672, PCK1, YY1AP1, REV1, ZDHHC2, IL18RAP, ARHGAP39, ZC3HAV1, HINT2, PREX1, OR5H14, TUSC3, ELOVL7, AFTPH, SNAI2, ZNF117, NIN,
PHKA1, SASH1, FLNB, KIAA1210, RMND5B, CCT6B, SH3TC2, DNAH1, PCDH8, RHO, ZNF254, LRRC49, CUBN, ZNF470, DDI2, PCDHB2, DDB2, CYP39A1, LRRK1, HDAC9, SECISBP2L, ZNF564, CPN1, PROC, MEGF11,
FBN1, ODAD4, NOL9, INHA, ZNF383, ICA1, HELZ, INTS6, TNK2, TXNDC8, RFWD3, P3H2, ZNF646, MNAT1, PATJ, ERO1B, ZNF207, BPNT2, NSDHL, ARHGEF7, HACD3, CPSF6, MCUR1, NARS1, ZNF382,
OR4D11, ETV3, CSNK1A1L, OR6Q1, SLC35B1, LRRFIP1, PRDM13, KLHL22, RIC3, GATA3, FEZF1, CRB2, TAAR8, CYLD, NKX6-1, STX11, TRIM6, DOCK7, CPSF3, PAK5, TCP1, KIT, TMEM168, ZNF831, SDHD,
MIA3, KLB, PTGES3, OSBP2, LRRC40, RFC4, BCL6, USP38, ZNF81, CCDC40, DCLRE1C, RNF139, SLC7A13, ZNF132, FASN, TOX3, ACAD10, OR10C1, STT3B, BRDT, CD247, GAB3, LGI2, RDH8, LRP12,
PALB2, COL4A2, TBX18, IL20, EBF4, NOD2, ARMCX6, GXYLT1, KLK8, NCOA2, RPS27A, CCDC57, MED12L, OR5AK2, OR13C8, PSMA3, DISC1, PPP2R5D, HMGXB4, KIR2DL3, SLC45A2, PNMA5, DNAH8, F8, DDX4,
KCNT2, PRSS35, PSME4, CALD1, FFAR1, RBM6, LMAN2L, PLXNA1, ZNF484, ST6GAL2, AKAP8L, ZNF44, TRIM69, RPL32P3, IL37, PHKB, SRPX, USH2A, FBXW4, TRIM9, ZNF30, DMBT1, ABCA10, CYP4A11, PEPD,
TNRC6B, SLF2, TRIM42, TGFBR1, DNAH10, LHCGR, ZNF268, SLCO1B7, UBAP2L, OR2B6, HOXA4, CFAP251, ETNPPL, TAS2R31, LRP5, RETREG2, XPO6, OR9A4, DISP1, USP10, RWDD2B, COPG1, KDM3B, CD163, POTEF,
OR5T3, SYCE1, MRTFB, LGSN, PDE8B, LYPLA1, ABHD8, MSLN, MUCL3, TFEB, ARNT, CD302, KRT17, MTCH2, ARPC2, FSTL1, SF3B2, KRT1, ARL16, TEX15, RSPH6A, NWD1, CYLC2, SLC22A13, OR5B17,
GUCY1B1, METTL21C, CS, AKR1C4, PTAFR, FYN, KIF17, PDS5B, LAMA2, STRIP1, ATG7, MKI67, RB1CC1, FAAH2, CAMTA1, CNTNAP2, ZFP37, CDH26, GPR61, TRIM22, CAVIN2, PDE4D, NEURL4, HPS5, BSDC1,
HCN1, TM4SF4, CCDC144NL, EXOC4, MYOT, RUNDC3A, VPS13C, AP3M2, MAGED2, POTEI, ZNF286A, TTC39B, PCDHB7, NOBOX, PABPC1, RP1L1, MAPKAPK5, PCDHB3, SOX2, TAF15, EFHD1, SYN1, ODAD2, KRT82, SH2D4A,
PPIL3, TMT1B, SKP1, NARS2, CEP131, GADL1, NUP93, SATL1, PALS2, ZNF43, DDX59, ECT2L, TMEM26, SUV39H2, VTA1, SOS1, DOCK8, TMEM178A, ZNF655, DST, SUSD2, ODF2L, RIC8A, PLCL1, CCDC93,
GALNT15, PPM1A, TULP3, TECRL, GJA10, PLEKHG2, SAMHD1, KRT32, NLRP12, NLRP1, STRN, GOLGB1, NBEAL2, PDHA1, SPATA31D4, SHCBP1, WDFY4, PMFBP1, GRM5, ITIH2, DNM1, OR10X1, PDE1C, HIRA, MMP9,
GPR39, OR4A16, ZNF462, HSCB, METTL4, COL4A1, TGM1, GPR107, ZC3H12B, FOLH1, APOA1, INHBA, ZNF2, RABL2A, PTPRZ1, ST8SIA6, TRPV5, ACTL8, YPEL5, FBXW12, LRRIQ3, ALOXE3, CLU, ZNF777, DPPA2,
NIPBL, TPTE2, CFH, PTX4, ZNF790, RYR1, URB1, DYNC1H1, BCL6B, OR10AG1, APEX2, UBL3, NHS, CATSPERG, DBF4, PGBD3, DAB2, PTPN12, CA12, YBX3, KIF1A, ALOX15, ZNF471, SMAD3, A2ML1,
ABTB3, THSD7A, CAP2, OR52E6, CACNA1S, KCNN2, MYPN, MCTP1, ZNF846, ATOSA, CAD, GUCY1A1, TMEM156, TFAP2E, RGS9, ADGB, UBE3B, SLIT2, SETD5, MRPL1, GRIA4, TOGARAM1, UBR5, UPF3B, MAML2,
TNS2, KCMF1, DSP, MOGS, NAV3, SLC38A2, ABAT, BICC1, GPR37, TMC2, USP12, TRIM24, C8A, ADCY1, DHX40, NF1, SMAP1, HSPD1, GZMA, ABI2, RBM46, CNTFR, DECR1, CD109, HEXIM2,
ZNF812P, ECE1, ZNF780A, ENTREP1, TCAF1, SPTBN1, TNFRSF13B, DDX1, SHCBP1L, REPS1, RAB4A, SLC67A2, MINAR1, KLHL1, UBB, SEC14L1, EPB41L4A, CYP2U1, EML5, PTK7, TRIM51, ATP8B4, NR2C1, NEB, PML,
C1D, KCNJ8, FLT1, FZD7, ROR1, ITIH5, GABRQ, TLK1, MUC20, RPL8, CYP7A1, FAM120C, SNTN, KCNJ5, HMG20B, ZNF252P, CIDEA, PRDM2, HAND1, INPP5B, IQCF1, ARMC3, VAC14, MAX, SETD2,
USO1, ASB17, FCGR2B, ANKFN1, ASXL3, POLR2M, CDKL4, SFI1, BMP2, ZNF227, RFPL4B, PTPN21, CRISP1, IPO9, PIGA, RB1, KIDINS220, EDDM3B, FRG2, PXDNL, MUC4, PIGR, PABPC3, VEGFC, CC2D2B,
WDR11, RFESD, ADAMDEC1, CSE1L, PTPN5, VAX1, TMEM132D, CASQ2, SLC1A1, FSBP, FRG1, PLCH1, LAMA3, HABP4, TET2, PLCXD3, ADGRE1, GOLGA6C, SCN3B, DDX43, PGA5, USP9X, AQR, ANXA4, PYROXD2,
THNSL1, SEPTIN7, SLAMF7, HNRNPUL2, TMEM63A, RIC8B, TLR8, ECE2, RPS10, ASPM, RBPJL, SCYL1, DSEL, RAB11A, A2M, PPT1, WRN, MYH7B, CACNA1B, HMCN1, MUC2, PLPP5, FRYL, SDHA, SSX9P,
PHLPP1, ARB2A, ZNF546, TMEM130, PHACTR1, MARCKS, NRM, DLL3, MAP3K15, ELOA, FBXW10B, FGD1, CTSF, CD46, GCN1, SYNJ1, CYP2A7P1, LYN, TET1, TRIM59, PLCE1, ZNF850, SPTA1, WDR64, VGLL3,
BCDIN3D, ADCK1, SH2D1A, MAGT1, ILF2, COL4A4, VAMP8, NOTUM, CENPU, TDRD9, CHMP1A, AHRR, FER1L5, F9, LRP2, HPN, RAD21, SLC43A3, TBX2, PGAM2, UBR4, MOCS3, ZNF329, OTOA, SETD1A,
SRFBP1, ERI2, TDRD12, GRM8, USP30, ZSCAN30, LRGUK, KLHDC10, NLRP10, NRG1, ACTA1, ZBTB3, MLLT1, SFXN1, CR1, ZC3H13, VPS16, SELENOP, SLC16A5, IGSF1, PDZD2, ATP6AP1, PIWIL1, SYNM, C1QTNF9B,
UNC5D, KHDRBS1, MYOM1, ALG13, PTPN22, PDE3A, AP1AR, EFTUD2, PCGF6, MRAS, TRIOBP, VSX2, CLCN3, CAV2, DPCD, GREB1, MATN2, NT5DC3, NPAT, AMOTL1, ATP10B, COL4A5, CIZ1, CRYBG1, OVCH1,
TRPS1, DUSP10, GABRA3, PQBP1, TPH1, ZNF518B, APAF1, VSTM5, CCL24, ADPRS, PREB, NDUFV2, ROCK2, CD226, TMEM106B, PLEKHM3, TTC9B, CDCA7L, ARHGAP26, HMGN1, PLEKHH2, BTBD8, POPDC1, PAPOLG, CYP19A1,
INSC, ARFGAP2, RBMX, TTC27, KRT31, BEND2, ZNF354A, CMIP, TSC2, UBLCP1, TAF1B, NGFR, SON, PUS7L, SOAT1, HCN4, RAB7A, COL6A5, CCNC, NUMA1, ZC3H3, HAUS6, CSTF2T, ANKRD6, ZFP91-CNTF,
GABRA1, DNM1L, TFEC, ELMOD3, TLL1, SLC2A13, EVA1A, CUL4B, SLITRK2, MCHR2, DOP1B, INKA2, CLTC, MSRB2, TRA2B, SEC62, UNC119B, TTC4, LUZP4, C2CD5, ATR, DAAM2, PDPK1, DCT, FEM1B,
MED14, FAM227A, ATP11C, SH2D3C, SCMH1, TRERF1, KCNQ5, ANKRD50, PROP1, NAA25, EP300, CACNA1E, FRMPD2, SEC14L4, VNN1, BAIAP2L1, MAGI2, ADNP, RACGAP1, CXCL16, CBR3, DDX27, RAB34, OR5T1, SCEL,
OPN3, HIVEP1, PTPRM, OR5D16, ESRRB, LIFR, MYBPC1, SLIT1, FAF2, SLAMF9, SEMA3A, FGF7, TSPAN18, ZNF415, TAS2R7, DIS3, ZNF654, LMNTD1, MLLT3, CDH1, OR4D6, PARP8, DCAF8L1, NEK10, MCM5,
WDR93, PNPT1, CACNA1H, FAT4, SOWAHC, BRD8, KRTAP29-1, SEC24B, ALDH1L1, CLCN4, ZNF22, FSD1L, KCNG4, FBXO40, TNFRSF8, ZNF680, EIF2AK3, TMOD2, DIAPH2, MCMDC2, PIK3C3, TNFSF11, DHX8, TBPL1, PLIN1,
WDSUB1, ZNF99, ALG8, DHDDS, HIF1AN, TUT4, DPEP2, LCN2, BUB1, CDH6, TRHR, ZCWPW1, DTX3L, C1GALT1, OR14A2, SERPINB12, RRP8, FBXO7, FECH, TMEM63B, SLC3A1, NAPEPLD, INPP5F, HNRNPH3, DSG2,
OR10A5, ANKRD22, DCX, UHRF2, FNBP1L, SERTAD4, ADAM28, SUPT20H, DGCR8, WIPI1, EFL1, SORL1, OR2L2, MYO1F, ACADSB, OR2J1, ARC, SLC15A1, HCK, CACYBP, NSD1, SPATA7, KRTAP24-1, SERPINF1, CABP1,
ALPK1, GPRASP2, TRPA1, OR8J1, CNTN6, IKZF5, CA11, RDX, SLC23A3, ZBBX, CPQ, TMX4, SYNCRIP, FOXO3, DCTN4, FBXO43, PRKN, ZNF773, MBD5, MTRF1L, RTTN, PPP2R5E, LRCH4, SLC25A37, SNAP23,
BRD3, PEX12, SH3GLB1, FOXP4, OPRL1, RIPOR2, CILP, TMEM232, TRDN, HSPA4L, RUBCN, AHNAK, ANGPTL5, SGIP1, MS4A8, ZNFX1, SCGB1D2, SCPEP1, ARHGEF1, LPO, PLCL2, DAG1, PARL, HYI, OMG,
CPSF2, DENND5A, ABHD12B, ARID2, BOC, CCDC102B, CELSR1, SPP1, RAB9B, PLCH2, CHD9, PSIP1, PRSS12, ANAPC4, TRIM34, DSPP, FBXO8, SLC5A3, PCDHA6, KCNC1, LCE1A, SRPK1, LATS2, GEM, DNAJC27,
UBN2, OR2M7, TAB2, SCUBE2, PARVB, ABCD2, KPNA7, CEMIP2, ST3GAL6, HNRNPD, SLC35F3, CHRNB3, ACVR2B, IFNL3, TFF1, PDE10A, CD2, PTEN, HAL, KIF23, PGBD1, CACNG5, RUFY3, MATCAP2, PXK,
GPATCH2L, SLC6A19, PATL1, MTMR12, TRPM8, DLGAP2, PAPSS2, PPIL4, OBI1, TLCD5, BRD7, TRPC5, OR5K2, MANBA, PDLIM2, ZDHHC13, GLDN, ITPR2, RASGRF1, HEATR4, OR52R1, CDC42BPA, LMAN2, SORCS1, GPNMB,
SCN7A, DCAF1, CPE, ATP6V0A4, SRRM2, LAMA4, MLXIP, SPAG17, C1R, DSC2, FAT3, ZNF615, ADGRL3, TRIM71, ZNF436, CLEC12A, ANXA6, PCSK9, PLEKHH1, TRMT10A, HK2, CD248, MFSD11, ZFR, IL38,
NAPA, OR10K2, PLOD2, ARMCX1, NTRK2, LYPD2, TUBGCP5, CEP126, ABLIM1, AP1G2, PLCB3, FLT3, OTUD4, KCNA4, P2RY14, KCTD6, P2RY10, YTHDF1, TEX101, NXPE1, FBLN1, BPIFC, TMEM132A, CLTRN, NOMO1,
DPP8, CDH20, CDK4, ARHGAP32, TTC39A, WDFY1, MYOM3, ADAMTS17, ZNF442, SSBP2, CLDN8, XRN1, ZNF396, HTR1E, SYT11, ZNF253, POLQ, LHX9, LSG1, FZD10, DIP2B, BDP1, MTERF1, PTPRK, ZNF662,
CHRNA6, RSPH1, CYP3A7, DSG4, OR14J1, HACE1, CCNG2, GLIPR1L2, RPH3A, DGKG, ZNF112, EYA4, DPP6, GZMH, FAM81B, OS9, OR51J1, TTN, EDEM2, ATP1A1, SERPINE2, ANKRD44, MAP9, ASCC3, EMC1,
COL6A3, JAK2, PCCA, PHF12, MAP7D2, SLC12A3, RIBC2, KCNJ1, GLRX, SLC23A1, IREB2, P2RX2, CDH24, HMHB1, SOBP, KAT6B, CCDC66, CLEC12B, PYCR2, SUSD4, AGFG1, SLC17A2, SEZ6L2, SLC25A13, DOCK9,
TANC1, PTK2B, RNASE9, API5, GSDMC, APBA3, STRN3, NAA35, DZIP3, FSHR, UGT2B15, DNAJC28, PHLDB1, ASB9, ACADL, EIF3A, NLRP7, OR2T12, MASP2, PRB2, NR1H4, AKT1, SV2B, ZNF215, PBK,
TYMS, ZNF804B, UTP14C, CAPN9, ALG5, DMTF1, ECI2, CNGB3, BNIP3L, SLAMF8, PARP6, HLA-DOB, PHF20, HS3ST2, ANP32E, WDR7, TSLIG3B, EVPLL, GRP, VCF2, MAGOH, NUCLEOLIN, NDUFA10, UBE3A, CST4,
UTP14A, ZDBF2, OSBPL11, TP53BP2, KRTAP9-4, GIMAP2, NES, IFNE, CIP2A, ENKUR, COL2A1, RFX8, PPP1R9A, TOB1, GFPT1, RHAG, FAM171B, NCAM1, ELAPOR1, NRAP, HMGN5, CPB2, IRAK1, CTSS, EXOC6B,
SEPHS2, PIGO, SEC23B, CDC73, PHRF1, SLFN5, ATP11B, CD244, UNC80, FER1L6, RAPGEF1, KCNQ3, ZNF676, ZNF737, LRRIQ1, TM9SF4, C4A, MTUS1, ZNF225, GPRC6A, VCAN, SPTAN1, SPOCD1, COPS5, KIF5A,
DUOXA2, INTS2, FREM2, MPP4, FRG2B, ZNF302, SEL1L2, SEPTIN10, UNC45B, ZNF878, PPIG, WDR48, ZBED4, TMEM45A, OFD1, HINFP, KCNC2, SLC20A2, PDIA4, DZIP1L, WDR26, SFR1, ZNF572, ACKR5, SLC9A1,
IL17F, SLC25A16, FRS2, ZNF236, LINC00544, BCORL1, ANKRD18A, RGS4, FMN2, FURIN, RANBP3, GNPDA2, ZBTB7C, CYP27A1, PCDH10, HCRTR2, BBS1, OR51B2, RUVBL1, WT1-AS, IFI16, CHD4, TECTA, AIFM2, TRHDE,
GEMIN5, CEP192, HMMR, TM6SF2, TAF3, TLR10, SMAD5, BAZ1A, OSBPL8, ZNF425, PTPRN2, NOX4, MST1, CASP5, ATP1A3, MAS1L, AGAP2, F13A1, RFPL1, OR8H2, ATP5F1C, FXR1, LCORL, SULF1, ZNF345,
FHIP2A, EIF4A1, TMEM214, SRPK3, CEP85L, SACK1B, SRCIN1, ACADM, FCAR, CCZ1, PRAM1, ZDHHC22, TMEM132E, ZNF141, KIF16B, ZBTB41, ERN2, PDHA2, RP2, RAB12, PPP2R2C, PITX3, EIF4G3, ZNF440, CD48,
MAP3K1, ATP1B4, TIMD4, YTHDC2, ZKSCAN3, CCN1, CADPS2, APTX, B3GNT2, TDRD1, LILRA4, RNF20, DGKH, EMID1, PUM1, SH2B1, LRRD1, CCDC77, SLC22A25, FBXW10, MS4A5, RILPL1, LTV1, ATP6V0A2, CNGA2,
CREM, CDC7, SANBR, MSLNL, SCYL3, CEP290, SHROOM2, B4GALNT3, PPP3CC, ARHGEF3, PAK6, IGSF5, DNAJC12, CYP20A1, ZP1, PAWR, SACS, NT5C3A, LIN54, PSMC6, EIF2AK2, TRAPPC10, HSD17B12, ZNF626, TCP10L3,
CCNE2, HTR1A, NEK1, STRA8, KHDRBS3, ZMPSTE24, SIK2, PIGT, PCID2, OR10A3, MCF2L2, KBTBD4, TRMT13, MGAT4C, MYOC, PKD2L1, PCDHGC4, KDM5A, SLC22A15, FAM111B, TEX12, MDGA2, OR6B2, INSYN2A, DCHS1,
ASB4, ADGRD1, HYDIN, VSTM2A, SPEF2, DNM3, ANK3, ANK2, MARVELD2, CSNK1G1, EDNRB, CARS1, CNDP1, FOLH1B, TTC17, CSF3R, RAG1, RSBN1L, ART5, METTL15, NOL6, ARHGAP36, SPAG16, CCDC146, URB2,
ETNK2, MADD, TUBB7P, SUCLG2, NKAPL, HMG20A, GRIK3, AMER1, NDST4, ACBD5, DDX53, PEX19, HNRNPH1, AKAP12, HEPACAM2, UGT1A7, BIRC7, SH3BGR, NCDN, PPP2R3A, MUC15, CDH5, ZNF14, SLC25A46, FTSJ3,
TEKT3, GABRA4, AQP1, SCN2A, CCDC68, CHRNG, ANKRD18B, RNF111, ARL13B, SLC25A28, VWA8, CALHM2, RNF19A, ELF1, GLB1, DEFB125, ABCA5, KCTD11, CLEC4E, NPY5R, STRC, KHDRBS2, ABCB1, TSPAN3, MTFR1L,
CD36, GCNA, MYL6B, ITGAE, ST3GAL3, CSNK2A2, PLXNA4, RNF11, MYEOV, GPSM1, COL8A1, ITPRIPL1, STON1, PMS1, TMEM131, GCKR, PPP1CC, OR7D4, RASGRP3, ADGRF4, MYOZ1, ZNF544, COL7A1, PFKP, CRYBG2,
CD200R1, ITPKB, CCNB3, ZBTB21, STAMBPL1, NSMF, PLD1, SGCG, BDKRB1, CAMSAP2, CASP2, GPRASP3, EGR4, CEP250, ZNF71, MUC19, SLC1A7, MTHFD2L, ARHGAP40, HEMGN, UTP3, PGS1, ZNF280D, GAL3ST1, SEMG2

Gene set: HCC2998
